muscular disease
Drosophila melanogaster, Alliance of Genome Resources disease annotations

A musculoskeletal system disease that affects the muscles.

Identifier: DOID:0080000
Synonyms: muscle disorder; muscle disorders; muscular diseases
Parent terms: is a musculoskeletal system disease; is a neuromuscular disease
Child terms with annotated genes: Gamstorp-Wohlfart syndrome (1); Chanarin-Dorfman syndrome (3); glycogen storage disease X (3); very long chain acyl-CoA dehydrogenase deficiency (1); Marinesco-Sjogren syndrome (1); Ehlers-Danlos syndrome kyphoscoliotic type 2 (1); arthrogryposis multiplex congenita (45); familial periodic paralysis (7); diaphragm disease (39); systemic primary carnitine deficiency disease (6); myotonic disease (14); fibromyalgia (3); muscle tissue disease (412); chronic fatigue syndrome (7); Rhabdomyolysis (5); Muscle Rigidity (14); Mitochondrial DNA Depletion Syndrome, Myopathic Form (1); Myalgia (1); Musculoskeletal Pain (1); Muscle Weakness (11); Contracture (19); Muscle Spasticity (16); tendinitis (3)
Further genes annotated only to more specific terms: 511
Evidence codes: IEA electronic annotation

Associated genes (45):
- ACC (Acetyl-CoA carboxylase): implicated via orthology, IEA based on pod-2 (Cel)
- Alas (Aminolevulinate synthase): marker via orthology, IEA based on Alas1 (Rno)
- AMPdeam (AMP deaminase): implicated via orthology, IEA based on AMPD3 (Hsa)
- AP-1gamma (Adaptor Protein complex 1, gamma subunit): implicated via orthology, IEA based on AP1G1 (Hsa)
- CG10116 (uncharacterized protein): implicated via orthology, IEA based on LPL (Hsa)
- CG10163 (uncharacterized protein): implicated via orthology, IEA based on LPL (Hsa)
- CG10359 (uncharacterized protein): implicated via orthology, IEA based on TNR (Hsa)
- CG12010 (uncharacterized protein): implicated via orthology, IEA based on AFG2B (Hsa)
- CG13282 (uncharacterized protein): implicated via orthology, IEA based on LPL (Hsa)
- CG13907 (uncharacterized protein): implicated via orthology, IEA based on SLC16A1 (Hsa)
- CG18258 (uncharacterized protein): implicated via orthology, IEA based on LPL (Hsa)
- CG18641 (uncharacterized protein): implicated via orthology, IEA based on LPL (Hsa)
- CG32271 (uncharacterized protein): implicated via orthology, IEA based on Elane (Rno)
- CG33159 (uncharacterized protein): implicated via orthology, IEA based on Elane (Rno)
- CG34448 (uncharacterized protein): implicated via orthology, IEA based on LPL (Hsa)
- CG5162 (uncharacterized protein): implicated via orthology, IEA based on LPL (Hsa)
- CG5665 (uncharacterized protein): implicated via orthology, IEA based on LPL (Hsa)
- CG6431 (uncharacterized protein): implicated via orthology, IEA based on LPL (Hsa)
- CG7668 (uncharacterized protein): implicated via orthology, IEA based on TNR (Hsa)
- CG8468 (uncharacterized protein): implicated via orthology, IEA based on SLC16A1 (Hsa)
- CG9593 (uncharacterized protein): implicated via orthology, IEA based on TNR (Hsa)
- CPT2 (Carnitine palmitoyltransferase 2): implicated via orthology, IEA based on CPT2 (Hsa)
- CtsB (Cathepsin B): marker via orthology, IEA based on Ctsb (Rno)
- Cyp18a1 (Cytochrome P450 18a1): implicated via orthology, IEA based on CYP2C8 (Hsa)
- Cyp303a1 (Cytochrome P450 303a1): implicated via orthology, IEA based on CYP2C8 (Hsa)
- Cyp304a1 (Cytochrome P450 304a1): implicated via orthology, IEA based on CYP2C8 (Hsa)
- Cyp305a1 (Cytochrome P450 305a1): implicated via orthology, IEA based on CYP2C8 (Hsa)
- FASN1 (Fatty acid synthase 1): implicated via orthology, IEA based on fasn-1 (Cel)
- FASN2 (Fatty acid synthase 2): implicated via orthology, IEA based on fasn-1 (Cel)
- FASN3 (Fatty acid synthase 3): implicated via orthology, IEA based on fasn-1 (Cel)
- gammaTub23C (gamma-Tubulin at 23C): implicated via orthology, IEA based on TUBG1 (Hsa)
- glob1 (globin 1): marker via orthology, IEA based on Mb (Rno)
- Hmgcr (HMG Coenzyme A reductase): implicated via orthology, IEA based on HMGCR (Hsa)
- Ho (Heme oxygenase): marker via orthology, IEA based on Hmox1 (Rno)
- mew (multiple edematous wings): implicated via orthology, IEA based on ITGA7 (Hsa)
- nau (nautilus): marker via orthology, IEA based on Myog (Rno) | implicated via orthology, IEA based on Myod1 (Rno)
- Nmt (N-myristoyl transferase): implicated via orthology, IEA based on nmt-1 (Cel)
- Octalpha2R (alpha2-adrenergic-like octopamine receptor): marker via orthology, IEA based on Adra2a (Rno)
- Pkcdelta (Protein kinase C delta): marker via orthology, IEA based on Prkcd (Rno)
- Prestin (prestin): implicated via orthology, IEA based on SLC26A2 (Hsa)
- ry (rosy): marker via orthology, IEA based on Xdh (Rno)
- SERCA (Sarco/endoplasmic reticulum Ca(2+)-ATPase): implicated via orthology, IEA based on ATP2A2 (Hsa)
- sls (sallimus): implicated via orthology, IEA based on OBSCN (Hsa)
- sphe (spheroide): implicated via orthology, IEA based on Elane (Rno)
- Spn27A (Serpin 27A): implicated via orthology, IEA based on SERPING1 (Hsa)
